Organism: Homo sapiens
Source: Rat Genome Database disease ontology annotations
Evidence codes: EXP inferred from experiment; IAGP association of genotype and phenotype

Genes annotated directly (1):
- F12 (coagulation factor XII): EXP from CTD; IAGP from ClinVar; IAGP from OMIM; 6 more

Disease: hereditary angioedema 3
A hereditary angioedema that is characterized clinically by recurrent skin swelling, abdominal pain attacks, and potentially life-threatening upper airway obstruction and that has material basis in heterozygous mutation in the gene encoding coagulation factor XII (F12) on chromosome 5q35.3.
Identifier: DOID:0080940
Synonyms: estrogen related HAE; estrogen sensitive HAE; Estrogen Sensitive Hereditary Angioedema; HAE3; HAE III; HAE with normal C1 inhibitor concentration and function
Parent terms: is a hereditary angioedema
